Organism: Homo sapiens
Source: miEAA, miRTarBase mature

microRNAs (35):
- hsa-miR-103a-3p
- hsa-miR-107
- hsa-miR-1207-5p
- hsa-miR-1343-5p
- hsa-miR-149-3p
- hsa-miR-1909-3p
- hsa-miR-1910-3p
- hsa-miR-1911-3p
- hsa-miR-3652
- hsa-miR-4430
- hsa-miR-4505
- hsa-miR-4514
- hsa-miR-4645-5p
- hsa-miR-4673
- hsa-miR-4692
- hsa-miR-4716-3p
- hsa-miR-4723-5p
- hsa-miR-4728-5p
- hsa-miR-4736
- hsa-miR-4763-3p
- hsa-miR-5698
- hsa-miR-5787
- hsa-miR-6090
- hsa-miR-6511a-5p
- hsa-miR-6722-3p
- hsa-miR-6785-5p
- hsa-miR-6794-5p
- hsa-miR-6825-5p
- hsa-miR-6842-3p
- hsa-miR-6868-5p
- hsa-miR-6870-5p
- hsa-miR-6883-5p
- hsa-miR-7111-5p
- hsa-miR-7150
- hsa-miR-939-5p

microRNA set: C9orf62
